Organism: Homo sapiens
Source: Harmonizome dataset GO Biological Process Annotations 2015
Set type: biological process

Genes (554):
AAMP, ABHD2, ABHD6, ABI3, ABR, ACE, ACVR1B, ACVR1C, ACVRL1, ADA, ADAM10, ADAM15, ADAM17, ADAM8, ADAM9, ADARB1, ADGRA2, ADGRG1, ADIPOQ, ADORA1, ADORA3, ADRA2A, AGT, AGTR2, AIF1,
AJUBA, AKT1, AKT2, ALOX12, ALOX15B, AMOT, AMOTL1, ANGPT1, ANGPT2, ANGPT4, ANGPTL3, ANXA3, APC, APEX1, APOD, APOE, APOH, AQP1, ARAP3, ARHGAP4, ARHGAP5, ARHGDIA, ARHGDIB, ARHGEF39, ARHGEF7,
ARSB, ATP8A1, BAG4, BCAR1, BCAS3, BCL2, BCR, BDKRB1, BMERB1, BMP10, BMP2, BMP4, BMP5, BMPER, BMPR2, BRAF, BST2, C1QBP, C3AR1, C5, C5AR2, CALR, CAMK1D, CAMK2D, CAPN7,
CARMIL1, CBLL1, CCBE1, CCL11, CCL19, CCL2, CCL20, CCL21, CCL24, CCL25, CCL26, CCL28, CCL3, CCL5, CCL7, CCN1, CCR1, CCR2, CCR7, CD300A, CD74, CDH1, CDH13, CDK5, CEMIP,
CEP43, CGA, CHRD, CIB1, CITED2, CLIC4, CMKLR1, CNN2, COL18A1, COL1A1, COL3A1, CORO1A, CREB3, CRIPTO, CSF1, CSF1R, CSNK2B, CTSH, CX3CR1, CXCL1, CXCL10, CXCL11, CXCL12, CXCL13, CXCL16,
CXCL2, CXCL3, CXCL5, CXCL6, CXCL8, CXCL9, CXCR2, CXCR3, CXCR4, CYP1B1, DAB2, DAB2IP, DACH1, DAG1, DAPK3, DDR2, DIAPH1, DLC1, DLL4, DMTN, DOCK10, DPEP1, DPYSL3, DRD1, DRD2,
ECM1, EDN1, EDN2, EDN3, EDNRA, EFNA1, EGFL7, EGFR, ELP1, ELP3, ELP5, ELP6, EMP2, ENG, ENPP2, EPB41L5, EPHA1, EPHA2, ERBB4, ETS1, EVL, F10, F2R, F2RL1, F3,
F7, FADD, FAM110C, FER, FGF1, FGF10, FGF16, FGF18, FGF2, FGF4, FGF7, FGR, FLCN, FLRT2, FLT1, FLT4, FOXC2, FOXF1, FOXP1, FSHB, FUZ, GAB1, GAS6, GATA3, GCNT2,
GCSAM, GDF2, GLIPR2, GNA12, GNA13, GNRH1, GPER1, GPLD1, GPR173, GRB7, GREM1, GSN, GSX2, GTPBP4, HACE1, HAS1, HAS2, HBEGF, HDAC5, HDAC6, HDAC7, HDAC9, HGF, HIF1A, HMGB1,
HMOX1, HOXA7, HRAS, HRG, HSPA5, HSPB1, HYAL1, HYAL2, ICAM1, IFITM1, IFNG, IGF1, IGF1R, IGFBP3, IGFBP5, IL1RN, IL23A, IL24, IL33, IL4, IL6, IL6R, ILK, INS, INSL3,
INSR, IRS1, IRS2, ITGA2, ITGA2B, ITGA3, ITGA5, ITGAV, ITGB1, ITGB1BP1, ITGB3, JAG1, JAG2, JAK2, JAM3, KANK1, KDR, KIF14, KIF20B, KIT, KLF4, KRIT1, KRT16, LAMA1, LAMA2,
LAMA3, LAMA4, LAMA5, LAMB1, LBP, LDLRAD4, LEF1, LGALS3, LGR6, LMNA, LPAR1, LRP1, LRRC15, LYN, MACF1, MADCAM1, MAGI2, MAP2K1, MAP2K5, MAP3K1, MAPK1, MAPK14, MARVELD3, MCAM, MCC,
MET, MIA3, MIEN1, MINK1, MMP10, MMP14, MMP28, MMP3, MMP9, MMRN2, MPP1, MSN, MTUS1, MYADM, MYLK, MYO1C, MYO1F, MYOC, NCKAP1L, NDRG4, NEXN, NF1, NF2, NHERF1, NISCH,
NKX2-1, NKX6-1, NOD2, NODAL, NOG, NOTCH1, NOX4, NR2E1, NR2F2, NRP1, NRP2, NSMF, NTF3, NTN1, NTRK3, NUMB, OLFM1, OLFM4, ONECUT1, ONECUT2, OSBPL8, P2RY6, PADI2, PARD6B, PAX6,
PBLD, PDCD10, PDCD6, PDE4D, PDGFA, PDGFB, PDGFRA, PDGFRB, PDPK1, PDPN, PF4, PF4V1, PFN1, PFN2, PHLDA2, PIK3CD, PIK3R1, PITX2, PKP2, PLA2G7, PLAU, PLCB1, PLCG1, PLET1, PLVAP,
PLXNA1, PLXNA2, PLXNB2, PLXNB3, PLXND1, PODN, PODXL, PPARD, PPBP, PPM1F, PRCP, PRKCA, PRKCE, PRKD1, PRKD2, PRKX, PROX1, PRR5L, PTEN, PTGER4, PTGS2, PTK2, PTK2B, PTP4A1, PTPN23,
PTPRC, PTPRG, PTPRJ, PTPRK, PTPRM, PTPRR, PTPRU, PYCARD, RAB11A, RAB25, RAB5A, RABGEF1, RAC1, RAC2, RACK1, RAP2A, RAP2B, RAP2C, RAPGEF2, RARRES2, RCC2, RELN, RET, RETN, RFFL,
RGCC, RHOA, RHOD, RIGI, RIPK3, RNF20, RNF41, ROBO4, ROR2, RPS6KB1, RRAS, RRAS2, RREB1, S100A14, S100A7, S1PR1, SASH1, SCAI, SCARB1, SCRT1, SCRT2, SELE, SELP, SEMA3A, SEMA4A,
SEMA4D, SEMA5A, SEMA6D, SERPINB3, SERPINE1, SERPINE2, SERPINF1, SFRP1, SFRP2, SGK1, SH3BGRL3, SHH, SHTN1, SINHCAF, SLIT2, SMAD3, SMAD7, SMURF2, SNAI1, SNAI2, SORL1, SOX14, SOX9, SP100, SPAG9,
SPARC, SPATA13, SPHK1, SRC, SRCIN1, SRF, SRGAP1, SRGAP2, SRGAP2C, SRGAP3, SRPX2, SST, STAT3, STC1, STK10, STK24, STRAP, STX4, SULF1, SUN2, SVBP, SYNE2, TAC1, TACR1, TACSTD2,
TBCCD1, TBX5, TCAF1, TCAF2, TEK, TFAP2A, TFF2, TGFB1, TGFB2, TGFBR2, TGFBR3, THBS1, THBS4, THY1, TIE1, TIMP1, TIRAP, TLR2, TMEM102, TNF, TNFAIP6, TNFRSF14, TNFSF14, TP53INP1, TPM1,
TRIB1, TRIM32, TRIP6, ULK4, UNC5C, UNC5D, USP17L2, UTS2, VASH1, VCL, VEGFA, VEGFC, VEGFD, VIL1, VTN, WASHC1, WASL, WDPCP, WNT11, WNT4, WNT5A, WNT5B, WNT7A, XCL1, ZNF268,
ZNF580, ZNF703, ZP3, ZSWIM6

Gene list: regulation of cell migration
Any process that modulates the frequency, rate or extent of cell migration. (Gene Ontology, GO_0030334)
Link: http://amigo.geneontology.org/amigo/term/GO:0030334
